# Iso-H7 dihydrochloride

Organism: Homo sapiens
Source: Probes & Drugs

Targets (14):
- PRKCI (protein kinase C iota): biochemical pActivity 5.52
- PRKCA (protein kinase C alpha): biochemical pActivity 5.52
- PRKCZ (protein kinase C zeta): biochemical pActivity 5.52
- PRKCD (protein kinase C delta): biochemical pActivity 5.52
- PRKCE (protein kinase C epsilon): biochemical pActivity 5.52
- PRKCB (protein kinase C beta): biochemical pActivity 5.52
- PRKD3 (protein kinase D3): biochemical pActivity 5.52
- PRKCG (protein kinase C gamma): biochemical pActivity 5.52
- ROCK2 (Rho associated coiled-coil containing protein kinase 2): biochemical pActivity 6.35
- PRKCQ (protein kinase C theta): biochemical pActivity 5.52
- PRKACB (protein kinase cAMP-activated catalytic subunit beta): biochemical pActivity 5.52
- PRKCH (protein kinase C eta): biochemical pActivity 5.52
- PRKG1 (protein kinase cGMP-dependent 1): biochemical pActivity 5.24
- PRKD1 (protein kinase D1): biochemical pActivity 5.52
